ZNF586 (zinc finger protein 586)
Homo sapiens, ChEA3 tissue library, fibroblast

Content: genes co-expressed with the factor in samples of this tissue

Co-expressed genes (300):
RPL23AP50, RPL26P9, AP000857.2, PRDX2P3, FAHD2P1, TRAPPC2P2, RP1-59B16.1, PTGES3P4, CYP24A1, CASP5, ALG1L8P, RP11-132J14.3, SPATA46, KRT20, OR2T3, RP11-232A1.2, RP11-365D23.2, RP11-374M1.7, RP11-38O23.3, RP3-418A9.3, RFESDP1, RP11-555K2.2, RP11-584P21.4, USP9YP28, IGKV1OR10-1,
BMS1P13, AC004987.9, RIN2, PFN1P11, AC074121.4, RP11-96J15.2, RP11-576N17.4, AC009474.1, RP11-27I1.6, WHAMMP3, ZNF529, SFTPD, ZNF859P, RP11-93L14.1, CTD-3105H18.4, ZNF557, RP11-169K17.2, KIAA0825, HSFX2, RPL21P1, MRPS21P9, RP11-498D10.8, RP11-744H18.1, RPL31P13, AC007064.22,
ATP4A, CCDC24, LA16C-431H6.6, HMGN2P38, AC111200.2, ZNF852, ZNF132, OLA1P3, MTRF1LP1, USE1, EEF1B2P1, MTPAP, FTLP2, ZMYM5, AKR7L, GOLGA6L16P, RP4-718P11.1, TIMM9P2, RP11-205A8.3, GTF2H2, POU6F2, PSG7, LINC02572, ATP5MGP4, RP11-58C22.1,
PTRH2, SEC22A, PDXDC2P, RP5-1065J22.2, AC010240.2, ZFP14, RP11-2H8.4, FOXRED1, AP5M1, VENTX, RP11-87C12.2, RBM44, PTCHD3P3, RP11-269G24.7, TAS2R39, OR51E2, FNIP1, RP11-192C21.3, FPR3, FECH, PRXL2A, GPR137C, INPP5B, ACSM2A, JAK3,
OR7E109P, RP11-420K10.1, DCHS2, LIG4, SLC1A6, ANAPC4, RP11-178C3.1, RP11-231P20.6, HMGB3P9, RP13-643D4.1, ACOXL, ANKRD36B, LAIR1, DIP2C-AS1, RAB5CP1, DCUN1D1, VDAC3, AMT, FGF13, SLC5A12, KIAA0586, NCKAP1L, ANKRD30B, MTND6P32, RP11-646I6.3,
ZNF835, CTD-2583A14.10, RP11-317G22.2, DNAI4, GLDN, ATOSA, CD101, BCL2L10, AC133141.1, PARP4P1, TCF23, ZNF266, LCA5L, AC019109.1, RP11-708H21.1, AC004980.7, APOOP1, CAMKMT, PGGT1B, H4C16, NOX5, RP11-122L4.2, RP11-85D18.1, MAIP1, CCDC144BP,
MARCKSL1P2, CTTN, SPCS1, C20orf144, RP11-573G6.2, MRPS17P1, GOLGA8R, METTL24, CCDC144A, HARS2, ACTL11P, ATP5PD, TSPAN10, FYB1, RPL9P32, LRRTM4, OSBPL10, RP11-480I12.9, NAA25, ARID2, MCEE, SMG1P3, H4C1, HNRNPA1P20, ZNF781,
GPR4, SMG1P4, TUBD1, CTD-3105H18.14, CA5A, ADGRG2, BORCS8, KIN, H2AC12, SLC50A1, AHCYP3, FTLP1, ADGRD2, RUNX1T1, SLC30A2, DUSP11, PTCHD1, RP3-449O17.1, ZNG1A, POLR2B, MGST1, COQ10B, EFCAB12, RP11-326C3.16, SMPD4P1,
U91328.2, MANSC1, DET1, HCST, FMO5, SLC24A4, LYRM7, PCDHA4, ARGFXP1, TAS2R20, FTLP4, TTI2, ERMAP, CD99P1, H2BC7, AZU1, RP11-64C12.3, ZNG1B, SLC39A11, C1orf167, MSL2, ODAD1, RP11-72B4.2, TVP23C, PLCD4,
AP002962.1, GTF2F2P1, HMG20A, CSNK1A1, RP11-310N16.1, DCAF13, H2BC3, SHF, CH17-262O2.1, SLC35A1, TRPM7, LONRF1, CTD-2554C21.2, LINC01556, PATE1, CD6, ARGFX, PSPN, NME7, ATG16L2, SETD4, SLC28A2, RPP25L, MEIS1, CNOT7,
STRC, ATP5F1AP10, C18ORF21, TIMM9P1, NAP1L1P2, CDK5RAP1, HNRNPA1P67, LPAR2, ZFR2, DNTTIP2, CLK2P1, PCDHGB8P, LDLRAD1, NSDHL, NDUFS7, ZNF345, CACUL1, GTF2IRD2P1, GGT6, ZNF8, VMP1, FTL, COG6, TVP23B, KCNMB4,
DDX25, ADRA1A, ZNF879, C1orf56, SNX13, TAF9, IFT25, ST8SIA1, MITD1, EYS, RIT1, SLC10A6, HMOX2, NFE2L3P1, NTAQ1, TLCD4-RWDD3, H4C13, DEMA1, AC104651.2, C5AR2, CYP51A1, C17orf75, LYPLA1P2, RPL5P13, NUGGC
